Hallux Varus
Homo sapiens, Rat Genome Database disease ontology annotations

Displacement of the great toe (HALLUX) towards the midline or away from the other TOES. It can be congenital or acquired.

Identifier: DOID:9002707
Synonyms: Metatarsus Primus Varus
Parent terms: is a Foot Deformities
Evidence codes: IAGP association of genotype and phenotype

Genes annotated directly (2):
- CHAMP1 (chromosome alignment maintaining phosphoprotein 1): IAGP from ClinVar PMID:25741868
- FBN1 (fibrillin 1): IAGP from ClinVar PMID:25741868
